Transcription factor: ZNF101 (zinc finger protein 101)
Species: Homo sapiens
Database: ChEA3 tissue library, fibroblast
Content: genes co-expressed with the factor in samples of this tissue

Co-expressed genes (300):
UPB1, RP11-820K3.3, SVOP, MTHFR, SLC35G5, ZBP1, RHBG, PRG2, L3MBTL4, CD38, MTCO1P53, PNISR, HES2, MTND2P24, POLR3K, RP11-209M4.1, SLC9A4, LAMC3, EEF1DP3, CCNP, LAX1, RP11-1109M24.13, APEX2, NAP1L6P, NICN1,
NPAP1P2, DOCK8-AS1, MYO18A, BTNL9, ZNF587B, UROS, PRKCZ, MAGEA10, SLAMF6, LAG3, AC113404.1, CTD-2528L19.3, TBC1D20, SPMIP8, RP4-796I17.5, WDR59, LILRA2, SYT17, GALNT9, NEDD8-MDP1, HSPD1P6, RADIL, KCNT1, SLC25A41, COQ4,
EFCAB5, GEMIN6, VAX1, CLDN19, MSH5, DNAAF10, RP11-574E24.3, GIMAP2, MGC2752, UNGP1, HEATR4, FYB2, APOBEC3A, BIVM, LRTM2, DGCR8, NIBAN3, HNF4G, SLC37A3, LRRC25, POLR2M, ZNF704, RP11-58E21.1, PLA2G2C, TMEM116,
PTK6, AUNIP, PCDH11Y, GSDMA, RP11-542C16.2, PSMB7, PHF12, NMNAT1, RPSAP36, ZNF577, DDX51, OLA1P2, ADGRF2P, KCNG4, PLEKHG3, SLC19A4P, CLNK, MAST1, CCZ1B, CCDC30, CASQ1, OR10V3P, HGSNAT, KLB, KREMEN1,
DNAH17, ANG, C19orf25, MRPL48, TMPRSS3, SUN3, FANCE, CDC20B, FBXO46, SPG7, TBX19, ZNF575, NLRP8, ART3, PCDHA9, SLC3A1, STEEP1, BRCA1, CNGA1, PADI4, CLN3, PEX16, EIF1AD, GPR65, RUSC1,
NUDT6, SH2D3A, KCNJ11, RP11-270M14.1, FHIP2A, SHE, GOLGA8B, KCNAB3, SERBP1P1, KLHL26, F8A1, CEP135, TMC7, WDR73, HCAR1, TESC, DHFR2, SLC35A3, CRYGS, PLA2G6, WDR7, PALM, CBX4, BICRA, TOX3,
POLR2J2, ERICH3, ZBTB3, KLHL35, AGPAT4, RPL21P122, CCDC122, AARD, SSX5, CCDC28A-AS1, ATP2B2, TMEM145, KCTD19, OCLN, FRMPD1, CTD-2192J16.17, MALSU1, BORCS7, ZNF670-ZNF695, ZNF257, IQANK1, PRSS27, RDH13, NUFIP1, ZNF431,
NME6, PDHX, ACSBG1, ICAM2, ZBTB8B, CYP1A2, MRPS31P5, RP11-791G16.2, RP11-331G2.6, AD000671.6, FHIT, DENND4C, OR7E94P, CACNB3, MPV17L, TAC4, APELA, HAVCR2, ELAVL2, RP11-570L14.1, RSU1P2, PRKN, CARD14, NIPAL1, RP11-428G5.7,
RBM20, SLA2, HRK, RABL2B, KLF5, ADGRD2, RP11-809N15.3, RBM3, PABIR3, SPN, RP11-12A20.7, AP003068.18, SDE2, BPIFB1, EXOC3L4, DCDC1, AIPL1, LRRC36, PLEKHD1, BRI3BP, MIA2, STX8, RP11-461G12.2, SCN1A, PLA2G4E,
MORN1, KCNB1, ATP5MF, CHST9, RP11-483G21.3, HAP1, YPEL1, EXO5, STX7, INKA2, KIAA1614, COL9A1, BCAM, ZNF829, BDH1, ARHGAP28, CTXND1, MC2R, GCNA, AC129778.2, LAT2, ZNF660, SPIB, ZNF724, GRAMD4P3,
RP11-44D5.1, TMC4, LCTL, H2AZP3, ZNF850, UBE2L5, H3P16, GREB1, RPAIN, GSTT4, RPS6KA5, ABO, GAL3ST1, HDAC6, P2RX5-TAX1BP3, PXMP4, RP11-1109M24.14, RP11-339B9.1, CRACR2A, MYL10, ZNF611, MANSC1, XRN2, B3GALT5, FAM227A,
ZNF232, C19orf47, RP11-6J24.3, ZNF8, RP11-753C18.8, GINS4, SPATA31A7, RP11-488C13.1, PLIN5, BCL2L14, ZNF283, ZNF713, TMPRSS11BNL, LINC03042, KRTAP9-6, ARHGAP42P4, ACBD7, KCNN3, RP11-586D19.1, MED15P9, RPL26P19, STKLD1, GNL2, AP1S3, RHOXF2B
